Organism: Mus musculus
Source: Gene Ontology annotations
Aspect: molecular function
Evidence codes: IDA direct assay; ISO sequence orthology; ISS sequence or structural similarity

Genes annotated directly (3):
- Aox1 (aldehyde oxidase 1): enables, IDA (has input phenanthridine) PMID:10377246; IDA (has input phthalazine) PMID:19401776; ISS (has input quinazoline); ISS; 2 more
- Aox2 (aldehyde oxidase 2): enables, IDA (has input phthalazine) PMID:15383531
- Aox3 (aldehyde oxidase 3): enables, IDA (has input benzaldehyde; has input phthalazine) PMID:11562361; IDA (has input phthalazine) PMID:11562361

Further genes annotated to more specific terms (1):
Xdh

GO term: oxidoreductase activity, acting on CH or CH2 groups, oxygen as acceptor
Catalysis of an oxidation-reduction (redox) reaction in which a CH2 group acts as a hydrogen or electron donor and reduces an oxygen molecule.
Identifier: GO:0016727
Parent terms: is a oxidoreductase activity, acting on CH or CH2 groups
Child terms with annotated genes: xanthine oxidase activity (1); hypoxanthine oxidase activity (1)
